Compound: PD233061
Species: Homo sapiens
Database: Probes & Drugs

Targets (4):
- ALDH1A1 (aldehyde dehydrogenase 1 family member A1): biochemical pActivity 4.85
- FFP: biochemical pActivity 4.05
- PTPN11 (protein tyrosine phosphatase non-receptor type 11): biochemical pActivity 6.5
- RORC (RAR related orphan receptor C): biochemical pActivity 4.45
